Med8 (mediator complex subunit 8)
Mus musculus, RegNetwork

Targets (2):
- Esrrb (estrogen related receptor, beta)
- Tfcp2l1 (transcription factor CP2-like 1)
